Organism: Drosophila melanogaster
Source: Gene Ontology annotations
Aspect: molecular function
Evidence codes: ISS sequence or structural similarity

Genes annotated directly (2):
- Vps24 (Vacuolar protein sorting 24): enables, ISS
- Vps2 (Vacuolar protein sorting 2): enables, ISS

GO term: membrane bending activity
The activity of bending or deforming a membrane. This activity can occur by multiple mechanisms including the insertion amphipathic domains into one or both leaflets.
Identifier: GO:0180020
Parent terms: is a molecular_function
